PC(18:1(9Z)/20:0)
Homo sapiens, Harmonizome dataset HMDB Metabolites of Enzymes

Link: http://www.hmdb.ca/metabolites/HMDB08109
Set type: metabolite
Association: protein-metabolite associations by manual literature curation
Measurement: association by literature curation

Genes (77):
- ATP11C (ATPase phospholipid transporting 11C (ATP11C blood group))
- PLSCR5 (phospholipid scramblase family member 5)
- PLB1 (phospholipase B1)
- PLA2G4D (phospholipase A2 group IVD)
- PLA2G15 (phospholipase A2 group XV)
- PLA2G4A (phospholipase A2 group IVA)
- ATP11B (ATPase phospholipid transporting 11B (putative))
- SGMS1 (sphingomyelin synthase 1)
- CHPT1 (choline phosphotransferase 1)
- PLSCR4 (phospholipid scramblase 4)
- PLA2G2C (phospholipase A2 group IIC)
- PTDSS1 (phosphatidylserine synthase 1)
- PCYT1A (phosphate cytidylyltransferase 1A, choline)
- PLTP (phospholipid transfer protein)
- CEPT1 (choline/ethanolamine phosphotransferase 1)
- CHKA (choline kinase alpha)
- PLA2G12B (phospholipase A2 group XIIB)
- PLA2G2D (phospholipase A2 group IID)
- PNPLA6 (patatin like domain 6, lysophospholipase)
- APOA5 (apolipoprotein A5)
- BDH1 (3-hydroxybutyrate dehydrogenase 1)
- PITPNB (phosphatidylinositol transfer protein beta)
- PLA2G12A (phospholipase A2 group XIIA)
- PLA2G2A (phospholipase A2 group IIA)
- PLA2G2E (phospholipase A2 group IIE)
- MOGAT2 (monoacylglycerol O-acyltransferase 2)
- ATP8A2 (ATPase phospholipid transporting 8A2)
- PCTP (phosphatidylcholine transfer protein)
- LPCAT3 (lysophosphatidylcholine acyltransferase 3)
- LRAT (lecithin retinol acyltransferase)
- ATP8B2 (ATPase phospholipid transporting 8B2)
- ARFGAP1 (ARF GTPase activating protein 1)
- ATP10D (ATPase phospholipid transporting 10D (putative))
- PEBP1 (phosphatidylethanolamine binding protein 1)
- LCAT (lecithin-cholesterol acyltransferase)
- ATP8B3 (ATPase phospholipid transporting 8B3)
- PLD2 (phospholipase D2)
- ATP10A (ATPase phospholipid transporting 10A (putative))
- SGMS2 (sphingomyelin synthase 2)
- PEBP4 (phosphatidylethanolamine binding protein 4)
- CLC (Charcot-Leyden crystal galectin)
- PLSCR1 (phospholipid scramblase 1)
- PLD3 (phospholipase D family member 3)
- PLA2G3 (phospholipase A2 group III)
- ATP10B (ATPase phospholipid transporting 10B (putative))
- PITPNM2 (phosphatidylinositol transfer protein membrane associated 2)
- PITPNA (phosphatidylinositol transfer protein alpha)
- PLD4 (phospholipase D family member 4)
- LYPLA2 (lysophospholipase 2)
- PLA2G6 (phospholipase A2 group VI)
- ATP8B1 (ATPase phospholipid transporting 8B1)
- ATP11A (ATPase phospholipid transporting 11A)
- LYPLA1 (lysophospholipase 1)
- PLA2G4C (phospholipase A2 group IVC)
- SCGB1A1 (secretoglobin family 1A member 1)
- PITPNM1 (phosphatidylinositol transfer protein membrane associated 1)
- LPCAT1 (lysophosphatidylcholine acyltransferase 1)
- ATP8B4 (ATPase phospholipid transporting 8B4 (putative))
- PLCD3 (phospholipase C delta 3)
- PLA2G4E (phospholipase A2 group IVE)
- PITPNM3 (PITPNM family member 3)
- PLA2G4B (phospholipase A2 group IVB)
- ATP9A (ATPase phospholipid transporting 9A)
- PLSCR2 (phospholipid scramblase 2)
- PEMT (phosphatidylethanolamine N-methyltransferase)
- PLA2G5 (phospholipase A2 group V)
- PLA2G4F (phospholipase A2 group IVF)
- PLA2G1B (phospholipase A2 group IB)
- PLA2G2F (phospholipase A2 group IIF)
- PLD6 (phospholipase D family member 6)
- ATP8A1 (ATPase phospholipid transporting 8A1)
- PLSCR3 (phospholipid scramblase 3)
- PLD1 (phospholipase D1)
- PLA2G10 (phospholipase A2 group X)
- LPCAT2 (lysophosphatidylcholine acyltransferase 2)
- PCYT1B (phosphate cytidylyltransferase 1B, choline)
- ABCB4 (ATP binding cassette subfamily B member 4)
